# AMP biosynthetic process

Organism: Sus scrofa
Source: Gene Ontology annotations
Aspect: biological process
Evidence codes: IBA biological aspect of ancestor; IEA electronic annotation

The chemical reactions and pathways resulting in the formation of AMP, adenosine monophosphate.

Genes annotated directly (4):
- ADSL (adenylosuccinate lyase): involved in, IEA
- ADSS1 (adenylosuccinate synthase 1): involved in, IEA
- ADSS2 (adenylosuccinate synthase 2): involved in, IEA
- NUDT2 (nudix hydrolase 2): involved in, IBA

Further genes annotated to more specific terms (6):
ADA GART APRT PPAT ADK ATIC

Identifier: GO:0006167
Synonyms: AMP anabolism; AMP biosynthesis; AMP formation; AMP synthesis
Parent terms: is a purine ribonucleotide biosynthetic process; is a purine ribonucleoside monophosphate biosynthetic process; is a AMP metabolic process
Child terms with annotated genes: 'de novo' AMP biosynthetic process (6); AMP salvage (5)
